# endocardium formation

Organism: Mus musculus
Source: Gene Ontology annotations
Aspect: biological process
Evidence codes: IGI genetic interaction; IMP mutant phenotype

Formation of the endocardium of the heart. The endocardium is an anatomical structure comprised of an endothelium and an extracellular matrix that forms the innermost layer of tissue of the heart, and lines the heart chambers.

Genes annotated directly (4):
- Ovol2 (ovo like zinc finger 2): acts upstream of or within, IMP (results in formation of heart) PMID:17573777
- Prox1 (prospero homeobox 1): involved in, IMP PMID:19091769
- Sox17 (SRY (sex determining region Y)-box 17): acts upstream of or within, IGI with Sox18 PMID:17610846
- Sox18 (SRY (sex determining region Y)-box 18): acts upstream of or within, IGI with Sox17 PMID:17610846

Identifier: GO:0060214
Parent terms: is a anatomical structure formation involved in morphogenesis; part of endocardium morphogenesis
